# MKN7 STOMACH

Organism: Homo sapiens
Source: Enrichr library Cancer Cell Line Encyclopedia
Set type: genes highly expressed in a cancer cell line relative to other lines
Resource: https://portals.broadinstitute.org/ccle/home

Genes (87):
ARHGEF26, LOC100506480, COL4A3, JPH2, KCNJ15, STARD3, SMIM2-AS1, ADAMTSL4, ERBB2, MYH15, NLRP10, SACK1B, USF2, LOC643650, LY6G6C, KCNK15, ALPP, SLC1A3, GJA5, COL4A4, SPTBN1, CACNG6, CLDN6, LOC100507429, CDK5RAP1,
TEX36, TIMM29, SCN5A, ARHGEF26-AS1, FBXL20, CACNB1, ZNF114, KCNK13, CALB1, CALB2, CYSRT1, ADAMTS12, KDM1A, KHDC1L, NPPB, BCAR4, FOLR1, DNMT3L, S100A5, PIAS1, UPK2, ZG16, TSPYL6, CR2, C6orf15,
FPR1, KCNS1, OLR1, SLC7A10, LOC400643, COL4A6, PCNX1, KRT33B, ZSCAN12P1, CCDC62, MED1, HSD3B1, CRYGC, CDYL2, C4BPB, ANKFN1, KRT34, ICOSLG, CEACAM19, ACKR2, HCG4, ODAPH, LOC100506272, RALA, DTNB,
ANKRD13C, GREB1L, CCSER1, CYP11A1, PGAP3, LOC100133190, LOC79015, URI1, CAPNS1, UPK1B, ANO2, CDK12
